GO term: phosphogluconate dehydrogenase (decarboxylating) activity
Species: Aspergillus nidulans FGSC A4
Database: Gene Ontology annotations
Description: Catalysis of the reaction: 6-phospho-D-gluconate + NADP+ = D-ribulose 5-phosphate + CO2 + NADPH + H+.
Identifier: GO:0004616
Parent terms: is a oxidoreductase activity, acting on the CH-OH group of donors, NAD or NADP as acceptor
Aspect: molecular function
Evidence codes: IBA biological aspect of ancestor; IEA electronic annotation

Genes annotated directly (2):
- AN10233: enables, IBA; IEA
- ANIA_03954 (NADP(+)-dependent, decarboxylating phosphogluconate dehydrogenase): enables, IBA; IEA
